Organism: Rattus norvegicus
Source: Alliance of Genome Resources disease annotations
Evidence codes: IEA electronic annotation

Associated genes (1):
- Aptx (aprataxin): implicated via orthology, IEA based on APTX (Hsa); IEA based on APTX (Hsa), Aptx (Dme)

Disease: early-onset ataxia with oculomotor apraxia and hypoalbuminemia
An autosomal recessive cerebellar ataxia that is characterized by progressive cerebellar ataxia including oculomotor apraxia, severe neuropathy and hypoalbuminemia, has material basis in autosomal recessive inheritance of mutation in the APTX gene.
Identifier: DOID:0050754
Synonyms: adult-onset ataxia with oculomotor apraxia; AOA; AOA1; ataxia-oculomotor apraxia 1; ataxia-oculomotor apraxia syndrome; Ataxia-telangiectasia-like syndrome
Parent terms: is a autosomal recessive cerebellar ataxia; is a apraxia; is a Hypoalbuminemia
